regulation of relaxation of muscle
Homo sapiens, Harmonizome dataset GO Biological Process Annotations 2023

Any process that modulates the frequency, rate or extent of relaxation of muscle. (Gene Ontology, GO_1901077)

Link: http://amigo.geneontology.org/amigo/term/GO_1901077
Set type: biological process
Association: gene-biological process associations from curated gene annotations
Measurement: association by literature curation

Genes (7):
- CAMK2D (calcium/calmodulin dependent protein kinase II delta)
- DCANP1 (dendritic cell associated nuclear protein 1)
- NEUROG1 (neurogenin 1)
- PLN (phospholamban)
- SLN (sarcolipin)
- SRI (sorcin)
- TIFAB (TIFA inhibitor)
